Organism: Homo sapiens
Source: DisGeNET, curated associations
Class: Neoplastic Process

Associated genes (5):
- NR4A3 (nuclear receptor subfamily 4 group A member 3): score 0.60; CTD, ORPHANET; 1 papers
- TAF15 (TATA-box binding protein associated factor 15): score 0.57; CTD, ORPHANET; 1 papers
- TFG (trafficking from ER to golgi regulator): score 0.52; GENOMICS_ENGLAND, ORPHANET; 1 papers
- EWSR1 (EWS RNA binding protein 1): score 0.40; ORPHANET; 1 papers
- TCF12 (transcription factor 12): score 0.33; ORPHANET; 1 papers

Disease: Extraskeletal Myxoid Chondrosarcoma
UMLS: C1275278
